PMC5903287-NIHMS956886-supplement-Table 2.xls-THP1 THP3 Cds Exp Up-Gene
Homo sapiens, Enrichr library Rummagene signatures

Study: PMC5903287
Set type: gene sets mined from supplementary tables of open-access papers
Resource: https://rummagene.com/

Labelled up (602):
ABCC3, ABCF1, ABHD17C, ABHD6, ABI3, ADAM11, ADAR, ADCY7, ADGRG5, AEN, AGAP3, AGTRAP, AKT1S1, ALAS1, ALDH1A1, ALDH1B1, ALOX5, ALOX5AP, ANGPTL6, ANKRD33B, ANXA7, AOC1, AP1S2, AP5B1, APOBEC3B,
APOBEC3D, APOBEC3F, APOBEC3G, APOBEC3H, APOL1, APOL2, APOL6, ARHGAP31, ARL6IP5, ASS1, ATF3, ATF5, ATP10A, B2M, BAG1, BAK1, BATF, BATF2, BCL2A1, BCL3, BCL6, BCL9L, BEND3, BHLHE40, BID,
BIRC3, BLVRA, BMPR2, BRCA2, BST2, BTG2, BYSL, C3, C3AR1, C5AR1, CARD6, CASP1, CASP4, CASP5, CCDC102A, CCDC86, CCL1, CCL18, CCL19, CCL2, CCL3, CCL3L1, CCL3L3, CCL5, CCN2,
CCND3, CCR1, CD164, CD209, CD276, CD38, CD40, CD44, CD59, CD70, CD74, CD83, CD93, CDC42EP1, CDC73, CDK12, CDK18, CDKN1A, CGAS, CGN, CHCHD7, CHD9, CHI3L1, CHMP5, CHST2,
CLIC4, CMTR1, CNTNAP1, COL1A1, COL1A2, COL7A1, COL9A2, COTL1, CPM, CPXM1, CRACDL, CRIM1, CSF2RB, CSRNP1, CSTF2, CTSC, CTSD, CTSH, CUL1, CXCL12, CYB561A3, CYB5A, CYBB, CYP19A1, CYP27A1,
CYP7B1, DAPK2, DAPP1, DAXX, DDX21, DDX60, DEGS1, DENND2A, DENND3, DENND5A, DGLUCY, DIAPH1, DIAPH2, DLL4, DNAJA1, DPYSL2, DRAM1, DST, DTX3L, DTX4, DUSP10, DUSP2, DYNLT3, EBI3, EDEM1,
EFHD2, EFR3A, EHD1, EHD4, EIF2AK2, ELOA, EMILIN2, EMP2, EMP3, EOMES, EPHB1, EPSTI1, ERFE, ERI3, ESCO2, ETV5, EXT1, F3, F8A1, F8A2, F8A3, FADS3, FAM110A, FAM3C, FBXO28,
FBXO39, FCER1G, FERMT3, FEZ1, FGD2, FGR, FKBP5, FNDC3B, FPR1, FSCN1, FTH1, FTL, GADD45B, GALNT18, GBP1, GBP2, GBP3, GBP5, GDF11, GIMAP8, GLB1, GMPR, GNB4, GOLT1B, GPD2,
GRINA, GRK3, GSAP, GSK3A, GTF2E1, GTF2F1, GTPBP1, GYPC, H1-2, HAPLN3, HAUS8, HBEGF, HELZ2, HERC6, HGD, HIF1A, HIGD1A, HIVEP2, HLA-DRA, HMG20A, HMOX1, HNRNPA3, HRH1, HS6ST1, HSD11B1,
HSPA5, HSPB7, ICAM1, ICAM2, IER3, IER5, IFI30, IFI35, IFI44L, IFIH1, IFIT1, IFIT1B, IFIT2, IFIT3, IFITM1, IFITM2, IFITM3, IFNGR1, IGFBP3, IGSF6, IL10RA, IL1B, IL1RN, IL27RA, IL2RG,
IL6ST, INAVA, IRAK2, IRF2, IRF7, IRF9, ISG15, ISG20, ISOC1, ITGB2, JAK2, JUP, KCNN4, KCNQ3, KLF10, KLF13, KYNU, LACC1, LAP3, LFNG, LGALS3, LGALS3BP, LGALS9, LGALS9B, LGALS9C,
LHFPL2, LHX2, LIMD2, LIMK1, LITAF, LONRF1, LPXN, LRG1, LRRC25, LUC7L, LUM, LY6E, LYN, LYRM4, LYSMD2, MAD2L1BP, MAFB, MAML2, MAP3K20, MARCKS, ME1, MFSD2A, MGAT4A, MICAL2, MMP14,
MMP2, MMP9, MNDA, MORC3, MPC1, MPEG1, MRPL14, MS4A7, MSC, MSH2, MSN, MT1X, MT2A, MTF1, MTHFD2, MX1, MX2, MYCL, MYCLP1, NADK, NAGK, NAMPT, NAPA, NCAPH2, NCF1,
NCF1B, NCF1C, NCOA2, NCOA7, NECTIN1, NECTIN2, NEXN, NFAM1, NFE2L3, NFKBIA, NFKBIE, NHEJ1, NID1, NINJ1, NIPA2, NLN, NOD2, NOL6, NOTCH2, NPTX1, NPTX2, NQO1, NR3C1, NRIP1, NRROS,
OAS1, OAS2, OAS3, OASL, OLIG1, OLIG2, OPTN, OSGIN1, P2RX7, PAG1, PANX1, PAQR8, PARP10, PARP12, PARP14, PARP9, PATL1, PATZ1, PDE4B, PDGFRL, PEA15, PELI1, PELO, PGD, PGM3,
PHC2, PHF11, PI4K2B, PIK3AP1, PIM1, PIM3, PIR, PLA2G7, PLAUR, PLEK, PLEKHG2, PLEKHG3, PLIN2, PLSCR1, PML, PNKD, PNPT1, POLA2, POU2F2, PPA1, PPIF, PPM1F, PPM1K, PPP1R18, PRDM1,
PRELID1, PRICKLE1, PRICKLE3, PRKAB1, PRKACA, PRKAG2, PRMT1, PSAP, PSMA1, PSMB9, PSMD12, PSME2, PSTPIP2, PTAFR, PTGIR, PTPN6, PTPRE, PTPRG, PTX3, PYHIN1, RAB24, RAB39A, RAB3D, RAB8A, RAB8B,
RAD51D, RAP1A, RASA4, RASA4B, RASSF4, RBCK1, RBM43, RCL1, RCN1, REC8, RELB, RESF1, RGS16, RGS3, RIN3, RNASEL, RND3, RNF213, RNF4, RPS6KA2, RSAD2, RTCB, RTL3, RTL5, RTN1,
RTP4, S100A8, S100A9, S1PR2, S1PR3, SAA1, SAA2, SAMD14, SAMD9L, SAMHD1, SAR1B, SART3, SASH1, SAT1, SDC4, SDS, SECTM1, SEMA4A, SERPINA1, SERPING1, SERPINI1, SGTB, SH2B3, SH3TC1, SHFL,
SHISA5, SIGLEC14, SIGLEC5, SIGMAR1, SIRPA, SLAMF8, SLBP, SLC12A8, SLC15A3, SLC16A3, SLC25A28, SLC25A43, SLC2A6, SLC35F2, SLC43A3, SLC45A3, SLC48A1, SLC7A5, SLCO3A1, SMAD7, SMAP2, SNAI1, SNN, SNX12, SNX20,
SOD2, SP110, SPHK1, SPI1, SPIB, SPPL2A, SPRED2, SPSB1, SQOR, SQSTM1, SRC, SRXN1, ST6GAL1, STARD10, STAT1, STAT4, STIMATE, STX17, SUSD6, SYT3, TAGLN2, TANK, TAP1, TAPBP, TAPT1,
TFEB, TGFB1, TGFBR1, THBD, THEMIS2, TICAM1, TIFAB, TIMP3, TIPE1, TIPIN, TLK2, TLR2, TM9SF4, TMEM121B, TMEM123, TMEM170B, TMEM176B, TMEM205, TMEM268, TMSB4X, TNF, TNFAIP3, TNFAIP6, TNFRSF10A, TNFRSF10B,
TNFRSF10C, TNFRSF10D, TNFRSF1B, TNFRSF21, TNFSF13B, TNIP1, TOR1B, TOR3A, TOX2, TP53BP2, TP53I11, TPM4, TRAF3, TRIM14, TRIM16, TRIM16L, TRIM21, TRIM34, TRIM36, TRIM56, TRMT6, TWSG1, UBE2L6, UNC93B1, URB1,
USF1, USP12, USP18, USP41P, UTP4, UXS1, VASH1, VASP, VEGFA, VOPP1, VSIG10L, VSIR, WARS1, WSB1, WSB2, WWC2, XPO5, ZC3H12C, ZCCHC24, ZDHHC18, ZFP36L1, ZMIZ2, ZNF317, ZNF366, ZNF697,
ZNF710, ZNFX1
